Glibenclamide Action Pathway
Homo sapiens, SMPDB, Enrichment Map gene sets

Identifier: SMP0000460

Genes (6):
CACNB1 INS ABCC8 CACNA2D2 CACNA1A SLC2A2
